# Transitional cell carcinoma of bladder

Organism: Homo sapiens
Source: Enrichr library DisGeNET
Set type: genes associated with a disease
Resource: https://www.disgenet.org

Genes (166):
EZH2 CYP1A2 UPK2 CCND1 FHIT CD44 APAF1 MIR34A IL4 EPHB2 EGF ERBB2 MSH6 EMP2 IFNA1 MSH3 TGFB1 MMP9 SDC1 LGALS1 SF3B1 COL14A1 MIR96 FGFR1 MAPK1
DLC1 CYB5R3 AR MT-CO2 BMPR2 KRT20 PSMD9 SULF1 LIN28A PINX1 ERBB3 GSTM1 ENO2 BCL2 TUG1 TSC1 NEURL1 HOTAIR CAV1 CEP55 IGF1 CREB1 FGFR3 EGFR CNOT9
GLB1 SATB1 NME1 MAPK3 FLCN LIAT1 FUT4 RSF1 NRAS IGFBP3 ERCC1 PBK RBX1 SFXN1 NAT2 AAGAB GSTT1 FBXW7 MMP1 CHST4 IGFBP5 EP300 BCR PSEN2 IL2
CD99 TNFRSF10B CREBBP RB1 IFNA2 BUB1B FGF7 TAS2R64P GSTP1 SLC22A3 KDR XPO5 CTNNB1 ZNF165 ELAVL3 TMED7-TICAM2 BRAF IFI27 SPAG9 HEPACAM CA9 POU5F1 HRAS CDH1 VEGFA
MRC1 U2AF1 TFF1 RHEB HSPA1A MAPK8 ZNRD2 PIK3CA HSPA2 EPHB4 HPGDS UBIAD1 PAX5 CASP8 SEPTIN4 ADORA2B NEU1 MSH2 SRC CYP1A1 SLC12A5 CDKN2A PTCH1 MAP2K1 SELE
RXRA ILK HSPA1B CSF2 RET STAT3 IFNG PRSS8 UPK1B DCC DCTN6 CEBPD AKT1 HTRA1 HIF1A MTR IDH1 FLT1 IFNA13 TMED7 OPCML PCNA KRAS TP53 AXIN2
FOXQ1 MMP13 PTGS2 TICAM2 VIM NFKB1 NFE2L2 MTOR HMGB1 PLCL1 RIN1 PTEN MGMT NEDD8 MCM2 APC
